Organism: Macaca mulatta
Source: Gene Ontology annotations
Aspect: molecular function
Evidence codes: IBA biological aspect of ancestor; IEA electronic annotation

Genes annotated directly (3):
- EGLN3 (egl-9 family hypoxia inducible factor 3): enables, IBA; IEA
- EGLN1 (egl-9 family hypoxia inducible factor 1): enables, IBA
- EGLN2 (egl-9 family hypoxia inducible factor 2): enables, IBA; IEA

Further genes annotated to more specific terms (5):
P4HA1 P4HB P4HA2 P4HTM P4HA3

GO term: peptidyl-proline 4-dioxygenase activity
Catalysis of the reaction: peptidyl L-proline + 2-oxoglutarate + O2 = peptidyl trans-4-hydroxy-L-proline + succinate + CO2.
Identifier: GO:0031545
Parent terms: is a peptidyl-proline dioxygenase activity
Child terms with annotated genes: procollagen-proline 4-dioxygenase activity (4); hypoxia-inducible factor-proline dioxygenase activity (4)
